# C-X-C chemokine receptor activity

Organism: Xenopus tropicalis
Source: Gene Ontology annotations
Aspect: molecular function
Evidence codes: IEA electronic annotation; ISS sequence or structural similarity

Combining with a C-X-C chemokine and transmitting the signal from one side of the membrane to the other to initiate a change in cell activity. A C-X-C chemokine has a single amino acid between the first two cysteines of the characteristic four cysteine motif.

Genes annotated directly (4):
- cxcr3.2 (C-X-C motif chemokine receptor 3 gene 2): enables, IEA
- cxcr4 (C-X-C motif chemokine receptor 4): enables, ISS
- cxcr2 (C-X-C motif chemokine receptor 2): enables, IEA
- cxcr6 (chemokine (C-X-C motif) receptor 6): enables, IEA

Identifier: GO:0016494
Parent terms: is a chemokine receptor activity
